Organism: Homo sapiens
Source: DisGeNET, all sources
Class: Disease or Syndrome

Score below 0.1, mostly text-mined (129):
ACE, NGF, GABPA, NFE2L2, TNF, VEGFA, STAP2, MIR146A, AKR1B1, CRP, IL1B, MTHFR, ALB, BDNF, DNMT1, HIF1A, HSPA5, IL1RN, IL4, PIK3CA, PIK3CB, PIK3CD, PIK3CG, PPARG, TMSB4X,
TRPV1, ADIPOQ, PPARGC1A, ACACA, ADA, PARP1, AGT, AKT1, ALOX15, ANGPT1, ATF3, CALCA, CAT, CCR5, CCN2, CTNNB1, CYBA, CYP2D6, DBP, DDIT3, ERN1, FLT1, FLT4, MTOR, GAP43,
GFER, GLP1R, GPT, GPX1, GRM2, GTF2H1, HDAC1, HGF, HMGB1, HSPA4, HSPB1, HSPB2, HSP90AA1, HSPG2, IARS1, IL6, CXCL8, INS, INSR, LEP, LRP1, MME, NOTCH1, NTRK1, SERPINE2,
PRKAA1, PRKAA2, PRKAB1, MAPK3, MAPK8, PVT1, RENBP, RPS6KB1, S100B, SCN9A, SHBG, ST3GAL4, SOD1, SREBF1, STAT3, TAC1, ADAM17, PPP1R11, TEK, TFAM, TWIST1, KMT2D, FCN3, ABCB11, PDE5A,
SQSTM1, HSPB3, SELENBP1, CD163, EIF2AK3, ARHGEF10, NOS1AP, BMS1, ABCB6, SIGMAR1, AKR1A1, KHDRBS1, SIRT1, NUP62, SLC17A5, SGSM3, DCTN4, CCHCR1, USE1, CHPT1, ATG3, P2RY12, UBE2Z, DHDDS, NRG4,
MIR106A, MIR155, MIR25, CCR2

Disease: Diabetic peripheral neuropathy
UMLS: C0740447
